DSCR4 (Homo sapiens): relations recorded in curated interaction databases

DSCR4 interacts with APOC2 (BioGRID) [PMID 33961781]; CROCCP2 (IntAct/BioGRID) [PMID 28514442, 33961781]; GAST (BioGRID) [PMID 33961781]; HSPA8 (IntAct/BioGRID) [PMID 28514442, 33961781]; KIF1B (IntAct) [PMID 35914814]; PRKAR1A (IntAct) [PMID 35914814]; USP2 (IntAct) [PMID 35914814]; XAGE3 (BioGRID) [PMID 33961781]; XRCC6 (IntAct) [PMID 35914814]; ZBTB11 (IntAct) [PMID 35914814].